Organism: Escherichia coli K-12
Source: Gene Ontology annotations
Aspect: molecular function
Evidence codes: IBA biological aspect of ancestor; IDA direct assay; IEA electronic annotation

Genes annotated directly (1):
- udk: enables, IDA PMID:211379; IBA; IEA

GO term: cytidine kinase activity
Catalysis of the reaction: ATP + cytidine = ADP + CMP.
Identifier: GO:0043771
Parent terms: is a nucleoside kinase activity
